CFAP61-AS1
Homo sapiens, Enrichr library lncHUB lncRNA Co-Expression

Set type: genes whose expression correlates most with the named gene across public RNA-seq samples
Resource: https://amp.pharm.mssm.edu/lnchub/

Genes (100):
- KIF26A (kinesin family member 26A)
- ST8SIA3 (ST8 alpha-N-acetyl-neuraminide alpha-2,8-sialyltransferase 3)
- CHGB (chromogranin B)
- OR8A1 (olfactory receptor family 8 subfamily A member 1)
- RIMBP2 (RIMS binding protein 2)
- RFX6 (regulatory factor X6)
- VPS33A (VPS33A core subunit of CORVET and HOPS complexes)
- PHOX2B (paired like homeobox 2B)
- CACNA2D3 (calcium voltage-gated channel auxiliary subunit alpha2delta 3)
- TTC8 (tetratricopeptide repeat domain 8)
- MAGEC1 (MAGE family member C1)
- MAGEA11 (MAGE family member A11)
- KCNG4 (potassium voltage-gated channel modifier subfamily G member 4)
- SLC31A1 (solute carrier family 31 member 1)
- GAGE1 (G antigen 1)
- SLC29A4 (solute carrier family 29 member 4)
- CELF4 (CUGBP Elav-like family member 4)
- CLSTN3 (calsyntenin 3)
- NEUROD4 (neuronal differentiation 4)
- FAM163B (family with sequence similarity 163 member B)
- KCNB2 (potassium voltage-gated channel subfamily B member 2)
- NT5DC2 (5'-nucleotidase domain containing 2)
- CHRNB2 (cholinergic receptor nicotinic beta 2 subunit)
- APLP1 (amyloid beta precursor like protein 1)
- BEGAIN (brain enriched guanylate kinase associated)
- SEZ6L2 (seizure related 6 homolog like 2)
- RAB3C (RAB3C, member RAS oncogene family)
- SCG2 (secretogranin II)
- DYNC1I1 (dynein cytoplasmic 1 intermediate chain 1)
- ZFHX2 (zinc finger homeobox 2)
- FAM162B (family with sequence similarity 162 member B)
- VWA5B2 (von Willebrand factor A domain containing 5B2)
- UNC5A (unc-5 netrin receptor A)
- PTPRN (protein tyrosine phosphatase receptor type N)
- CPLX2 (complexin 2)
- SLC18A2 (solute carrier family 18 member A2)
- TPBGL (trophoblast glycoprotein like)
- FOXO6 (forkhead box O6)
- ECE2 (endothelin converting enzyme 2)
- KCNH5 (potassium voltage-gated channel subfamily H member 5)
- HTATSF1 (HIV-1 Tat specific factor 1)
- SHF (Src homology 2 domain containing F)
- KCNK9 (potassium two pore domain channel subfamily K member 9)
- DDC (dopa decarboxylase)
- SCG5 (secretogranin V)
- GCH1 (GTP cyclohydrolase 1)
- MRAP2 (melanocortin 2 receptor accessory protein 2)
- CDK5R2 (cyclin dependent kinase 5 regulatory subunit 2)
- SYT4 (synaptotagmin 4)
- TGIF2LX (TGFB induced factor homeobox 2 like X-linked)
- CELF3 (CUGBP Elav-like family member 3)
- MAB21L1 (mab-21 like 1)
- RTL1 (retrotransposon Gag like 1)
- CFAP61 (cilia and flagella associated protein 61)
- NPBWR2 (neuropeptides B and W receptor 2)
- SLC6A2 (solute carrier family 6 member 2)
- CACNA1B (calcium voltage-gated channel subunit alpha1 B)
- HNRNPUL2-BSCL2 (HNRNPUL2-BSCL2 readthrough (NMD candidate))
- RET (ret proto-oncogene)
- CHRNA3 (cholinergic receptor nicotinic alpha 3 subunit)
- HCN1 (hyperpolarization activated cyclic nucleotide gated potassium channel 1)
- SYP (synaptophysin)
- CYB561 (cytochrome b561)
- SYT5 (synaptotagmin 5)
- DRD2 (dopamine receptor D2)
- CDH22 (cadherin 22)
- HAND2 (heart and neural crest derivatives expressed 2)
- UCHL1 (ubiquitin C-terminal hydrolase L1)
- GPR22 (G protein-coupled receptor 22)
- CHGA (chromogranin A)
- GAGE2A (G antigen 2A)
- DGKK (diacylglycerol kinase kappa)
- TMOD1 (tropomodulin 1)
- CDH18 (cadherin 18)
- GTSF1 (gametocyte specific factor 1)
- SLC18A1 (solute carrier family 18 member A1)
- TRMT6 (tRNA methyltransferase 6 non-catalytic subunit)
- BSCL2 (BSCL2 lipid droplet biogenesis associated, seipin)
- MARCHF11 (membrane associated ring-CH-type finger 11)
- FEV (FEV transcription factor, ETS family member)
- DLK1 (delta like non-canonical Notch ligand 1)
- PAGE2B (PAGE family member 2B)
- AKAIN1 (A-kinase anchor inhibitor 1)
- TMC2 (transmembrane channel like 2)
- CHRNB4 (cholinergic receptor nicotinic beta 4 subunit)
- TBX20 (T-box transcription factor 20)
- L1CAM (L1 cell adhesion molecule)
- SOX12 (SRY-box transcription factor 12)
- TH (tyrosine hydroxylase)
- PLCXD3 (phosphatidylinositol specific phospholipase C X domain containing 3)
- NTRK1 (neurotrophic receptor tyrosine kinase 1)
- STMN2 (stathmin 2)
- INSM1 (INSM transcriptional repressor 1)
- FAM163A (family with sequence similarity 163 member A)
- PAK3 (p21 (RAC1) activated kinase 3)
- PHOX2A (paired like homeobox 2A)
- CFAP20 (cilia and flagella associated protein 20)
- AMPD2 (adenosine monophosphate deaminase 2)
- NAA11 (N-alpha-acetyltransferase 11, NatA catalytic subunit)
- DBH (dopamine beta-hydroxylase)
